# LNCaP Clone FGC

Organism: Homo sapiens
Source: Enrichr library DepMap CRISPR GeneDependency CellLines 2023
Set type: genes whose CRISPR knockout reduces the fitness of a cancer cell line
Resource: https://depmap.org/

Genes (517):
CR1L, MRPS18C, PARL, DUXA, UBE2Q1, GATA2, DHODH, SSBP3, INS, MRPS17, COASY, MRPL58, UQCRB, THAP5, TUBD1, TDP2, METTL15, NT5C3A, HSD17B12, HAPSTR1, TSC1, CSDE1, BRAP, PTMS, CCNI,
RPP25L, NDUFV1, CA5A, RPL22L1, HSP90AA1, PDCD6, NDUFAF4, OR2L5, TRUB2, SUZ12, SLC25A25, NSUN4, RARS2, POLG2, EED, KMT2A, NDUFA2, CLK2, DVL1, SCO1, CEP131, MTG1, PHF12, LARS2, PAK2,
TAFAZZIN, HCCS, RCOR1, MRPL11, INTS4, ERAL1, MXRA7, TMSB10, UGT2B11, GOLGA6D, COX4I1, RPL13A, HMBS, IGLON5, NASP, KEAP1, ZFAND5, MRPL47, KRTAP5-3, RBIS, ZBTB7B, SAMD4B, TFAP2C, HNRNPA3, GMNN,
MRPS31, IMMT, HARS2, PROCA1, PPP6C, SCAF1, BTAF1, MRPL13, ATP5ME, FARS2, KIAA2013, TPRKB, TKT, NDUFB2, NDUFB4, RB1CC1, RPL15, TUBE1, LRRC37A3, YWHAZ, FOLH1, RICTOR, UBE2H, IFITM2, SPRR1B,
PTGES3, MANF, FH, RPL6, MRPS25, MED19, COX19, KIF2C, DIDO1, CWC25, PRRC2A, SMG1, EEF1A1, PPM1D, CXXC1, DAZAP1, SLC38A2, NDUFA6, STAG2, DROSHA, BRCA1, HIGD2A, UQCC1, ATIC, MED24,
ZNF217, QRSL1, SLC39A10, MRPL20, FCGR1A, TFB1M, NDUFB1, WDR73, TMEM41B, KRT8, CENPO, PDSS1, TRMT10C, COX6B1, CMC1, AR, TMT1A, GOLGA8R, DCTN1, ALG10B, MRM2, XRCC4, BRI3, SPICE1, CXCL1,
ARPP19, UBE2V1, TWNK, MDM4, MRPS30, SLX9, SERINC4, MIX23, MIIP, HSPA14, EARS2, NDUFB8, MRPS26, VPS16, STAMBP, SKIC2, MRPS35, MRPL28, SLC30A9, MRPS28, TMEM242, CARS2, TUFM, TRNAU1AP, AARS2,
MRPL18, SUCLA2, NOA1, GFM1, UQCR10, DDX28, KRTAP10-1, OGA, C1D, MAF1, MRPL12, CDIN1, TXNRD1, GTPBP10, NFE2L3, WDR70, PDE12, TSFM, LAMTOR4, TWF1, PFAS, CLPB, C1QBP, RTTN, OR4C46,
VTI1B, TEDC1, FBLIM1, UBP1, MAEA, MRPL9, NUTM2A, HMGN1, WDR36, SDHB, RPS10, TBC1D28, NDUFA13, COA3, BRAT1, COA6, KATNA1, ZNF593, COX11, EP300, POTEH, PDS5A, SDHAF2, RPL35A, MRPL15,
TAF13, RBM12, RPSA, ARID2, DDA1, PRORP, SCNM1, MDM2, C17orf58, SERF2, PRUNE1, ATP5PO, MRPS6, HOXB13, UMPS, YTHDF2, TRIT1, NSMCE2, ARID1A, RPS2, RCC1L, MTFMT, NDUFS1, MT2A, MRPL23,
NPM1, UQCRQ, AKT1, POLG, H2AC8, PRCC, NDUFA10, MRPL50, UBA6, AK2, ELOF1, CSH2, PRPF39, UQCC3, PRAMEF12, HSF1, REXO2, FCHO2, DICER1, PSMF1, TEDC2, POLQ, KRTAP21-1, CHCHD3, PIGH,
BRD7, KIF14, CAD, SUMO2, CCDC28A, VPS52, ZNF587, YME1L1, MARCHF8, HCFC1R1, EXOC8, SLC25A38, MRPL19, GLRX3, SNRPD3, UQCR11, CYC1, CACYBP, CXCL2, MED10, BCS1L, MTERF3, RPL23A, MRPS9, ARHGEF5,
FLCN, DIS3L, PARS2, USE1, DOT1L, MRPS18B, TSC2, WAPL, ETV1, DPY30, MRPL46, MICOS10, TAF1D, GOLGA6B, DNAJB6, SPATA31A7, PLEKHM1, NIPBL, EHMT2, HCN2, PSTK, INTS14, SKIC3, GTPBP8, COX5B,
UBE2S, NDUFB5, TECR, EIF3L, ANKRD36, CENPP, WDR26, CLUH, ATP7A, EIF4H, SETD2, RPL36A, MRPL44, DOLK, INTS13, RAB10, NDUFB6, DNAJA1, SPNS1, WDR48, MEN1, FOXO3, CNOT2, TEN1, COIL,
SFTA2, GLUL, COXFA4, BRD2, MRPL2, NDUFA8, FKBP4, EIF3K, PIK3R4, NSMCE1, CEP350, RNF41, TIPRL, UBAP2L, MTRF1L, CHTF18, DNAJC19, LENG8, SIGLEC11, MYBL2, CAND1, KRTAP10-9, IBA57, NME2, COA7,
AURKAIP1, USP17L13, TNNT2, PPM1G, PTBP1, MRPL16, SELENOK, GCSH, PFDN4, TEFM, PREPL, RFK, MRM3, ZFR, LENG1, MCMBP, POT1, ZNF622, NDUFAF7, MKRN1, MIPEP, HADHA, LAGE3, CIRSR, TSPYL5,
OR6C6, ADRM1, RPL21, SLC16A10, PIN4, NDUFAF3, MTIF2, ENDOG, TBX3, DLD, ADSS2, PF4, NPEPPS, EZH2, NDUFS2, GABARAP, SET, LCE1F, PTTG1, GRHL2, PNKP, ZMYND8, GTPBP2, GPC2, MRPL48,
OR4A5, DNLZ, SNRPA, CHTF8, SINHCAF, ANKRD49, RPIA, RAB7A, AMY2A, CUL2, GATB, MRPS2, GRAP, GCN1, RPL7L1, KCTD9, TAF6L, SSBP1, TLCD1, IFNA21, DDX19A, KRTAP5-1, ZMIZ1, DSTN, SLC25A26,
SLC7A1, AP3S1, SKI, PCNP, CEP295, TEPSIN, TAF5L, ATP5PF, RPUSD4, KRABD5, LCE2C, HAX1, MRPS27, EXOC7, SMARCA4, ATP5MG, DARS2, KIAA1143, WARS2, MIOS, MRPL24, UPF3B, METTL17, CEP135, G6PD,
PPTC7, BAP1, LCE1B, VPS36, HSD17B10, AGPAT5, KMT2D, LRRC37B, MRPL14, XRCC2, RRN3, MRPS7, COX6C, HTRA2, NDUFA1, PTCD1, KATNB1, TIMM17A, H2AC7, RING1, CIAO2A, EPC1, CNN2, TACC3, SNRNP48,
KIF18B, ATG9A, NRBF2, BARD1, WDR62, ENSA, TRIM61, FAAP20, OR1E2, MTRFR, MEMO1, CHD8, FOXA1, COQ2, MRPL40, DRAP1, RRP36
